Organism: Danio rerio
Source: FishEnrichr library Phenotype GeneRIF Predicted zscore
Set type: genes predicted for the term from their co-expression with genes already linked to it

Genes (106):
- lft2 (lefty2)
- gar1 (GAR1 ribonucleoprotein)
- hes3 (hes family bHLH transcription factor 3)
- tp53 (tumor protein p53)
- fbl (fibrillarin rRNA 2'-O-methyltransferase)
- ezh2 (enhancer of zeste 2 polycomb repressive complex 2 subunit)
- sycp1 (synaptonemal complex protein 1)
- bms1 (BMS1 ribosome biogenesis factor)
- selenoh (selenoprotein H)
- amotl2a (angiomotin like 2a)
- vrtn (vertebrae development associated)
- hdac1 (histone deacetylase 1)
- ror2 (receptor tyrosine kinase-like orphan receptor 2)
- ccnd1 (cyclin D1)
- rad21a (RAD21 cohesin complex component a)
- fgf3 (fibroblast growth factor 3)
- racgap1 (Rac GTPase activating protein 1)
- sox32 (SRY-box transcription factor 32)
- ruvbl2 (RuvB-like AAA ATPase 2)
- metap2b (methionyl aminopeptidase 2b)
- gsc (goosecoid)
- sae1 (SUMO1 activating enzyme subunit 1)
- nucleolin (nucleolin multifunctional protein)
- dpy30 (dpy-30 histone methyltransferase complex regulatory subunit)
- wnt5b (wingless-type MMTV integration site family, member 5b)
- elavl2 (ELAV like RNA binding protein 2)
- snai1a (snail family zinc finger 1a)
- akap12b (A-kinase anchoring protein 12b)
- wnt11 (wingless-type MMTV integration site family, member 11)
- chd7 (chromodomain helicase DNA binding protein 7)
- rac1a (Rac family small GTPase 1a)
- tdgf1 (teratocarcinoma-derived growth factor 1)
- dkk1b (dickkopf WNT signaling pathway inhibitor 1b)
- arf1 (ARF GTPase 1)
- slc43a1a (solute carrier family 43 member 1a)
- vox (ventral homeobox)
- smo (smoothened, frizzled class receptor)
- sall4 (spalt-like transcription factor 4)
- noto (notochord homeobox)
- dld (deltaD)
- ddx39ab (DExD-box helicase 39Ab)
- mych (myelocytomatosis oncogene homolog)
- apela (apelin receptor early endogenous ligand)
- cfap53 (cilia and flagella associated protein 53)
- kri1 (KRI1 homolog)
- esco2 (establishment of sister chromatid cohesion N-acetyltransferase 2)
- bmp2b (bone morphogenetic protein 2b)
- slc2a10 (solute carrier family 2 member 10)
- efnb2b (ephrin B2b)
- ddx27 (DEAD-box helicase 27)
- foxi1 (forkhead box i1)
- foxa3 (forkhead box A3)
- lft1 (lefty1)
- hcfc1a (host cell factor C1a)
- ctcf (CCCTC-binding factor (zinc finger protein))
- asb11 (ankyrin repeat and SOCS box containing 11)
- daw1 (dynein assembly factor with WD repeats 1)
- rbmx (RNA binding motif protein X-linked)
- aspm (assembly factor for spindle microtubules)
- id1 (inhibitor of DNA binding 1, HLH protein)
- prim1 (DNA primase subunit 1)
- rarab (retinoic acid receptor, alpha b)
- her1 (hairy-related 1)
- nipblb (NIPBL cohesin loading factor b)
- dhx16 (DEAH-box helicase 16)
- eftud2 (elongation factor Tu GTP binding domain containing 2)
- ncaph (non-SMC condensin I complex, subunit H)
- dvl2 (dishevelled segment polarity protein 2)
- pnn (pinin, desmosome associated protein)
- gpc4 (glypican 4)
- elavl1a (ELAV like RNA binding protein 1a)
- sox11b (SRY-box transcription factor 11b)
- her7 (hairy and enhancer of split related-7)
- snw1 (SNW domain containing 1)
- chrd (chordin)
- snu13b (SNU13 homolog, small nuclear ribonucleoprotein b (U4/U6.U5))
- cep72 (centrosomal protein 72)
- ism1 (isthmin 1)
- gata6 (GATA binding protein 6)
- ssrp1a (structure specific recognition protein 1a)
- cyp26a1 (cytochrome P450 family 26 subfamily A member 1)
- fgf4 (fibroblast growth factor 4)
- ttk (ttk protein kinase)
- hes6 (hes family bHLH transcription factor 6)
- vangl2 (VANGL planar cell polarity protein 2)
- etv4 (ETS variant transcription factor 4)
- ybx1 (Y box binding protein 1)
- nop10 (NOP10 ribonucleoprotein homolog (yeast))
- cdk2 (cyclin dependent kinase 2)
- cdx4 (caudal type homeobox 4)
- hspb1 (heat shock protein family B (small) member 1)
- smarca4a (SWI/SNF related BAF chromatin remodeling complex subunit ATPase 4a)
- nusap1 (nucleolar and spindle associated protein 1)
- drc4 (dynein regulatory complex subunit 4)
- eve1 (even-skipped-like1)
- cdt1 (chromatin licensing and DNA replication factor 1)
- fgfr1a (fibroblast growth factor receptor 1a)
- gbx1 (gastrulation brain homeobox 1)
- gspt1l (G1 to S phase transition 1, like)
- itga5 (integrin subunit alpha 5)
- dkc1 (dyskerin pseudouridine synthase 1)
- alcamb (activated leukocyte cell adhesion molecule b)
- fzd7b (frizzled class receptor 7b)
- stm (starmaker)
- nog1 (noggin 1)
- pou5f3 (POU domain, class 5, transcription factor 3)

Gene set: lateral floor plate
